TISSUES Curated Tissue Protein Expression Evidence Scores
Organism: Homo sapiens
Source: Harmonizome
protein tissue expression evidence scores by manual literature curation

## gastric gland
Any of various glands in the walls of the stomach that secrete gastric juice. (BRENDA Tissue and Enzyme Source Ontology, BTO_0000503)
Genes: AKAP9

## bg-1 cell
Ovarian adenocarcinoma cell line. (BRENDA Tissue and Enzyme Source Ontology, BTO_0000177)
Genes: CD47, RAMAC, HLA-E, TP53, TSHR

## myelomonocytic leukemia cell
One of the more common types of acute myelogenous leukemia, characterized by both malignant monocytes and myeloblasts; it usually affects middle aged to older adults. (BRENDA Tissue and Enzyme Source Ontology, BTO_0002510)
Genes: CD47, EIF3A, GCH1, MDC1, MTREX

## olfactory epithelium
Pseudostratified epithelium lining the olfactory region of the nasal cavity, and containing the receptors for the sense of smell. (BRENDA Tissue and Enzyme Source Ontology, BTO_0000108)
Genes: BPIFB1, DNAH11, DNAH9, SCNN1A, SCNN1D

## ovary adenocarcinoma cell line
Genes: CD47, RAMAC, HLA-E, TP53, TSHR

## abdominal adipose tissue
Adipose tissue located inside the peritoneal cavity, packed in between internal organs and torso. An excess of visceral fat is known as central obesity, or belly fat, the pot belly or beer belly effect, in which the abdomen protrudes excessively. (BRENDA Tissue and Enzyme Source Ontology, BTO_0004041)
Genes: ID4, IGKC

## tooth bud
A knoblike tooth primordium developing into an enamel organ surrounded by a dental sac and encasing the dental papilla. (BRENDA Tissue and Enzyme Source Ontology, BTO_0001838)
Genes: AMELX, AMELY

## female pudendum
That portion of the female genitalia comprising the mons pubis, labia majora, labia minora, vestibule of the vagina, bulb of the vestibule, greater and lesser vestibular glands, and vaginal orifice. Commonly used to denote the entire external female genitalia. (BRENDA Tissue and Enzyme Source Ontology, BTO_0003101)
Genes: KRT18, SCARF2

## seedling
The embryonic product of the germination of a seed. The young shoot and root axis. (BRENDA Tissue and Enzyme Source Ontology, BTO_0001228)
Genes: MYLK3, NOS2, OBSCN, SLC16A12

## corneal fibroblast cell line
Genes: SH3BP4

## rheumatoid arthritis disease specific synovial fluid
Genes: CTSC, MMP19, PLA2G2A

## glomerular epithelium
The inner, or visceral, layer of the renal glomerular capsule, overlying the capillaries, composed of podocytes, and separated from the outer, or parietal, layer by the capsular, Bowman,s space. (BRENDA Tissue and Enzyme Source Ontology, BTO_0001515)
Genes: GFER

## seminal plasma
The fluid portion of the semen, in which the spermatozoa are suspended. (BRENDA Tissue and Enzyme Source Ontology, BTO_0001232)
Genes: LTF, PAEP, PPP6R3, PTGDS, SPOCK1, WFDC2

## brain capillary endothelial cell line
Genes: CERCAM

## ovarian follicle
A vesicle in the mammalian ovary that contains a developing egg surrounded by a covering of cells. But there are also insect ovarian follicle cells. (BRENDA Tissue and Enzyme Source Ontology, BTO_0000475)
Genes: APOH, EEF1B2

## myeloblast
A large mononuclear nongranular bone-marrow cell; especially: one that is a precursor of a myelocyte. (BRENDA Tissue and Enzyme Source Ontology, BTO_0000187)
Genes: RNASE3

## oligodendroglioma cell
A rare, slow-growing tumor cell that begins in the oligodendrocytes (brain cells that provide support and nourishment for nerve cells). (BRENDA Tissue and Enzyme Source Ontology, BTO_0000963)
Genes: HAUS7, NEU4, PGBD5, SAP30L, SEZ6

## seminal vesicle
Either of a pair of glandular pouches that lie one on either side of the male reproductive tract and in the human male secrete a sugar- and protein-containing fluid into the ejaculatory duct. (BRENDA Tissue and Enzyme Source Ontology, BTO_0001234)
Genes: CYP4F8, LTF, PIP, SEMG2

## thorax muscle
Genes: CRYAB, HSPB1

## corneal epithelium
Posterior epithelium of cornea: the mesothelial layer covering the posterior surface of the posterior limiting lamina of the cornea; it was once believed to extend to the anterior surface of the stroma of the iris. (BRENDA Tissue and Enzyme Source Ontology, BTO_0000287)
Genes: CLCA2, CTSV, DAPL1, MGARP, SLC4A4, UPK1B

